myoblast fusion involved in skeletal muscle regeneration
Homo sapiens, Gene Ontology annotations

A process in which non-proliferating myoblasts, after migrating to the site of injury, fuse into existing damaged fibers or fuse to myotubes to form new fibers, as part of the process of skeletal muscle regeneration. A myoblast is a mononucleate cell type that, by fusion with other myoblasts, gives rise to the myotubes that eventually develop into skeletal muscle fibers.

Identifier: GO:0014905
Parent terms: is a myoblast fusion; part of myotube differentiation involved in skeletal muscle regeneration
Aspect: biological process
Evidence codes: IEA electronic annotation; IMP mutant phenotype; ISS sequence or structural similarity

Genes annotated directly (4):
- CD81 (CD81 molecule): involved in, ISS; IEA
- CD9 (CD9 molecule): involved in, ISS; IEA
- MYMX (myomixer, myoblast fusion factor): involved in, IMP PMID:35642635; ISS; IEA
- PTGFRN (prostaglandin F2 receptor inhibitor): involved in, ISS; IEA
